Organism: Homo sapiens
Source: Harmonizome dataset GO Biological Process Annotations 2023
Set type: biological process
Association: gene-biological process associations from curated gene annotations
Measurement: association by literature curation

Genes (10):
- PLAAT2 (phospholipase A and acyltransferase 2)
- MBOAT2 (membrane bound glycerophospholipid O-acyltransferase 2)
- LPCAT3 (lysophosphatidylcholine acyltransferase 3)
- LPGAT1 (lysophosphatidylglycerol acyltransferase 1)
- PLAAT4 (phospholipase A and acyltransferase 4)
- MBOAT1 (membrane bound glycerophospholipid O-acyltransferase 1)
- PLAAT3 (phospholipase A and acyltransferase 3)
- PLA2G4C (phospholipase A2 group IVC)
- PLA2G2F (phospholipase A2 group IIF)
- ABHD4 (abhydrolase domain containing 4, N-acyl phospholipase B)

Gene list: phosphatidylethanolamine acyl-chain remodeling
Remodeling the acyl chains of phosphatidylethanolamine, through sequential deacylation and re-acylation reactions, to generate phosphatidylethanolamine containing different types of fatty acid acyl chains. (Gene Ontology, GO_0036152)
Link: http://amigo.geneontology.org/amigo/term/GO_0036152
